Transcription factor: ZNF408 (zinc finger protein 408)
Species: Homo sapiens
Database: ChEA3 tissue library, fibroblast
Content: genes co-expressed with the factor in samples of this tissue

Co-expressed genes (300):
RP11-381E24.4 RP11-22B23.2 DPRXP3 H2BC2P DEF8 KIR2DL2 OR51E2 AC011515.2 RPL23AP73 MARCKSL1P2 ZNF652P1 RPL39P36 ARGFXP1 CTC-479C5.11 AZU1 H4C1 KY ODAD1 CD6 ZGLP1 TOR3A ZNF781 LGR6 ATP5PD GPR4
RP11-540B6.3 FAM197Y4 RP11-381E24.1 RP11-285M22.2 CDY3P DAGLB OR2T2 CICP9 REXO1L11P RP11-232D9.1 OR2B11 PPP1R1AP2 VN1R4 EFCAB12 KRTAP12-3 ERVW-2 SSTR4 ARGFX SPATA32 TMEM235 TSPY2 RP11-26H16.4 AC002314.4 TTI2 OR9Q2
RPS4XP23 CAPZA3 PRDM12 SHF CICP1 CYCSP19 CIAO2B AC090283.3 DUX4L45 TMEM248P1 GTF3C5 MTCYBP24 H2BC3 HS3ST2 PEX39 F9 PRMT7 BAGE2 OR2Q1P NPHP1 PRKRIP1 ST8SIA1 OR51F2 AC098614.2 SEC22A
TMEM120B U91328.2 PYCR2 VENTX DNASE1L2 OR13C1P NCKAP1L RP11-62G11.1 PLCD4 NGRN ACSF2 ISCA1 GPR137C SLC39A3 OR4F16 OR4F29 KLHL2 GTF2IRD2 KRT71 NOX5 OR10H2 DDX28 TUBD1 TSPAN10 H4C9
H2AC12 RTCA C20orf144 MAP3K11 ZNF90P3 H2BC20P FRG2KP FOXE3 PTCH2 CCDC127 RBMY2EP RP11-403B2.3 AC016696.1 CTD-2335L22.6 AC009947.5 RP11-5P18.11 HIGD1AP13 MARK2P12 RP11-814M22.2 ADGRF5P2 OSBPL10 RP11-140C5.3 AC023274.4 ATG16L2 OR5AK1P
IGLVI-56 ANAPC15 RP11-388E23.4 H3C13 ZFR2 OR8B4 CDY10P FAM174C MAPK12 RIMBP3 RP11-349A22.3 BRF1 OR5AH1P DUXAP2 CTD-2351A8.1 PUF60 KRTAP10-2 TRAV2 RPL23AP19 RP11-419N10.6 TSPY6P RP11-301G19.2 MTATP6P23 RP3-437C15.2 GRAMD4P5
CPA1 CUBNP1 H4C13 RPS19BP1 AC135999.2 ANKRD30B RP11-492C2.1 IKBKG H3P4 PCDHGB8P POMZP3 RP11-497H16.5 AQP7P2 D2HGDH MTCYBP1 RANBP17 RAB37 KIR2DL5B ACTR3BP1 AKIP1 CNPY3 TGFB1I1 CCDC24 ATP6V0B RP11-267C16.2
MPST IGKV1D-37 S1PR3 SPAG7 DACT3 H4C2 RP11-795A2.3 RP11-474L11.3 RP4-738P15.4 H2AC7 AURKAIP1 KRTAP13-3 OR2E1P NT5C CHLSN CCL16 GPS1 AC098592.7 OR4N5 RP3-347M6.3 ADRM1 AC073135.4 GUK1 NDUFB7 XYLT2
E2F3P2 WDR31 OR5D3 MIIP TBCB ZNF574 AC009237.16 OR5D2P PRR20A PRR20B PRR20D PRR20E C1orf122 BOLA2B FKRP POLR1E NEK4 OR6C68 PITHD1 H4C15 MAP1LC3A YIF1A H4C8 LCE6A GPR31
BRIX1 COPE HSF1 RP11-483E23.2 SPNS1 CRELD2 RP11-1137G4.5 INTS10 PIN1 TSPO FAM27E2 KIF16B SHARPIN YIF1B DDX19A DPP9 SPMAP1 SGSM2 PPP3CC ZAR1L OR10J8P RP11-67H24.1 COX8A NFU1P2 KRTCAP2
ABCB8 RP11-54F2.1 OR4A1P ZNF3 ATP5F1D RPS6KB2 SCAND1 AGER RP11-1081L13.5 MAP1LC3B SERTAD3 H4C11 ACTRT2 BTF3L4P1 RP11-494K3.2 ADGRD2 H2AC4 STX10 RP11-107P7.6 ELOA3BP ATG4B AC062022.1 DDX25 SCAMP4 TMEM141
SLC24A4 RP11-34E5.4 EIF3KP2 KIAA0586 JOSD2 CIDECP1 SNRPC COPS9 GFUS ANTKMT FYTTD1P1 SIAE ARMC6 DEFB4A CLPP LCE1C ZBTB17 H2BC11 AGPAT2 ADISSP H4C5 ANKZF1 H4C16 GAMT DCXR
